Organism: Mus musculus
Source: Mouse Genome Informatics, Mammalian Phenotype annotations of single-gene genotypes

Genes whose perturbation gives this phenotype (1):
- Enam (enamelin): Enam<tm1.1Jcch>/Enam<tm1.1Jcch> PMID:24603688

Phenotype: maxillary cyst
presence of one or more saccular lesions lined with epithelium and contained within pathologically formed cavities in the maxilla
Identifier: MP:0030221
Synonyms: cystic maxilla; maxillary cysts; upper jaw cyst; upper jaw cysts
Parent terms: is a abnormal maxilla morphology; is a jaw cyst
